# swimming (GO:0036268)

Organism: Mus musculus
Source: miEAA, GO Annotations indirect mature

microRNAs (8):
mmu-miR-344e-3p, mmu-miR-20a-5p, mmu-miR-410-3p, mmu-miR-26a-5p, mmu-miR-17-5p, mmu-miR-590-3p, mmu-miR-344d-3p, mmu-miR-132-3p
